PMC6953314 F3
Homo sapiens, Enrichr library PFOCR Pathways 2023

Study: PMC6953314
Set type: genes read from a pathway figure of a published paper
Resource: https://pfocr.wikipathways.org/

Genes (9):
FGF21, IRAK2, IRAK4, JAK2, MYD88, STAT3, TLR4, TLR7, TRAF6
